# ALMOTRIPTAN

Organism: Homo sapiens
Source: Probes & Drugs

Targets (9):
- HTR2A (5-hydroxytryptamine receptor 2A): cellular pActivity 4.89
- LMNA (lamin A/C): biochemical pActivity 5.35
- KCNH2 (potassium voltage-gated channel subfamily H member 2): biochemical pActivity 4.82
- HTR1B (5-hydroxytryptamine receptor 1B): agonist; biochemical pActivity 7.92
- HTR1A (5-hydroxytryptamine receptor 1A): cellular pActivity 4.6
- HTR1D (5-hydroxytryptamine receptor 1D): agonist; biochemical pActivity 7.89
- HTR2B (5-hydroxytryptamine receptor 2B): biochemical pActivity 6.29; cellular pActivity 4.96
- HTR1F (5-hydroxytryptamine receptor 1F): agonist; drug target
- ADRA2B (adrenoceptor alpha 2B): biochemical pActivity 4.52
